# Exc L5-6 Themis Tnfaip6 (id:228)

Organism: Homo sapiens
Source: Enrichr library HuBMAP ASCT plus B augmented w RNAseq Coexpression
Set type: marker genes of a cell type
Resource: https://hubmapconsortium.github.io/ccf-asct-reporter/

Genes (103):
- RUNX1T1 (RUNX1 partner transcriptional co-repressor 1)
- TSHZ2 (teashirt zinc finger homeobox 2)
- KALRN (kalirin RhoGEF kinase)
- COL5A2 (collagen type V alpha 2 chain)
- PARD3B (par-3 family cell polarity regulator beta)
- MYLK (myosin light chain kinase)
- RNF152 (ring finger protein 152)
- GJA1 (gap junction protein alpha 1)
- EDNRA (endothelin receptor type A)
- MAGI1 (membrane associated guanylate kinase, WW and PDZ domain containing 1)
- EML1 (EMAP like 1)
- ELN (elastin)
- ADAMTS9 (ADAM metallopeptidase with thrombospondin type 1 motif 9)
- FBLN1 (fibulin 1)
- C1S (complement C1s)
- SLIT2 (slit guidance ligand 2)
- NFIB (nuclear factor I B)
- FSTL1 (follistatin like 1)
- PALMD (palmdelphin)
- PDZRN3 (PDZ domain containing ring finger 3)
- MPDZ (multiple PDZ domain crumbs cell polarity complex component)
- SEMA5A (semaphorin 5A)
- PTN (pleiotrophin)
- KCNJ8 (potassium inwardly rectifying channel subfamily J member 8)
- PCDH18 (protocadherin 18)
- COL16A1 (collagen type XVI alpha 1 chain)
- PDE5A (phosphodiesterase 5A)
- BGN (biglycan)
- ATP9A (ATPase phospholipid transporting 9A)
- RBMS3 (RNA binding motif single stranded interacting protein 3)
- COL4A1 (collagen type IV alpha 1 chain)
- MAST4 (microtubule associated serine/threonine kinase family member 4)
- CLU (clusterin)
- COL12A1 (collagen type XII alpha 1 chain)
- MASP1 (MBL associated serine protease 1)
- ADGRL2 (adhesion G protein-coupled receptor L2)
- IL33 (interleukin 33)
- FAM13C (family with sequence similarity 13 member C)
- CXCL12 (C-X-C motif chemokine ligand 12)
- SORBS2 (sorbin and SH3 domain containing 2)
- LDB2 (LIM domain binding 2)
- LAMA4 (laminin subunit alpha 4)
- LOC105378031 (uncharacterized LOC105378031)
- NFIA (nuclear factor I A)
- PBX1 (PBX homeobox 1)
- LIFR (LIF receptor subunit alpha)
- EFS (embryonal Fyn-associated substrate)
- SLIT3 (slit guidance ligand 3)
- FIBIN (fin bud initiation factor homolog)
- SVEP1 (sushi, von Willebrand factor type A, EGF and pentraxin domain containing 1)
- PRKG1 (protein kinase cGMP-dependent 1)
- FAT4 (FAT atypical cadherin 4)
- TJP1 (tight junction protein 1)
- ANGPTL1 (angiopoietin like 1)
- LMOD1 (leiomodin 1)
- LAMA2 (laminin subunit alpha 2)
- COL14A1 (collagen type XIV alpha 1 chain)
- FBN1 (fibrillin 1)
- NCKAP1 (NCK associated protein 1)
- ISLR (immunoglobulin superfamily containing leucine rich repeat)
- SULF1 (sulfatase 1)
- ARHGEF12 (Rho guanine nucleotide exchange factor 12)
- PARD3 (par-3 family cell polarity regulator)
- DPT (dermatopontin)
- SEMA6D (semaphorin 6D)
- AQP1 (aquaporin 1 (Colton blood group))
- MXRA5 (matrix remodeling associated 5)
- PDGFRA (platelet derived growth factor receptor alpha)
- KCND3 (potassium voltage-gated channel subfamily D member 3)
- LUM (lumican)
- LTBP1 (latent transforming growth factor beta binding protein 1)
- CDH11 (cadherin 11)
- DCN (decorin)
- COL3A1 (collagen type III alpha 1 chain)
- COL6A3 (collagen type VI alpha 3 chain)
- TMEM47 (transmembrane protein 47)
- MCC (MCC regulator of Wnt signaling pathway)
- CCDC3 (coiled-coil domain containing 3)
- CCDC80 (coiled-coil domain containing 80)
- PLSCR4 (phospholipid scramblase 4)
- TRIM2 (tripartite motif containing 2)
- PRRX1 (paired related homeobox 1)
- IGFBP5 (insulin like growth factor binding protein 5)
- EFEMP1 (EGF-like fibulin extracellular matrix protein 1)
- LOC105373893 (uncharacterized LOC105373893)
- PALLD (palladin, cytoskeletal associated protein)
- POSTN (periostin)
- ECM2 (extracellular matrix protein 2)
- NTN4 (netrin 4)
- ASAP3 (ArfGAP with SH3 domain, ankyrin repeat and PH domain 3)
- COL1A2 (collagen type I alpha 2 chain)
- PARVA (parvin alpha)
- COL21A1 (collagen type XXI alpha 1 chain)
- ASPN (asporin)
- PRICKLE2 (prickle planar cell polarity protein 2)
- MEIS1 (Meis homeobox 1)
- TEK (TEK receptor tyrosine kinase)
- PAMR1 (peptidase domain containing associated with muscle regeneration 1)
- BOC (BOC cell adhesion associated, oncogene regulated)
- TPM1 (tropomyosin 1)
- KCNT2 (potassium sodium-activated channel subfamily T member 2)
- HMCN1 (hemicentin 1)
- CALD1 (caldesmon 1)
